# Moyamoya disease

Organism: Drosophila melanogaster
Source: Alliance of Genome Resources disease annotations
Evidence codes: IEA electronic annotation

A cerebral arterial disease characterized by constriction of certain arteries at the base of the brain. Blood flow is blocked by the constriction and also by blood clots.

Associated genes (13):
- Nos (Nitric oxide synthase): implicated via orthology, IEA based on NOS3 (Hsa)
- Act87E (Actin 87E): implicated via orthology, IEA based on ACT1 (Sce)
- Act42A (Actin 42A): implicated via orthology, IEA based on ACT1 (Sce)
- Gycalpha99B (Guanylyl cyclase alpha-subunit at 99B): implicated via orthology, IEA based on GUCY1A1 (Hsa)
- Act79B (Actin 79B): implicated via orthology, IEA based on ACT1 (Sce)
- Arp53D (Actin-related protein 53D): implicated via orthology, IEA based on ACT1 (Sce)
- CG10353 (uncharacterized protein): implicated via orthology, IEA based on ANO1 (Hsa)
- Timp (Tissue inhibitor of metalloproteases): implicated via orthology, IEA based on TIMP2 (Hsa)
- Act57B (Actin 57B): implicated via orthology, IEA based on ACT1 (Sce)
- subdued (subdued): implicated via orthology, IEA based on ANO1 (Hsa)
- Act5C (Actin 5C): implicated via orthology, IEA based on ACT1 (Sce)
- CG32264 (uncharacterized protein): implicated via orthology, IEA based on PHACTR1 (Hsa)
- Act88F (Actin 88F): implicated via orthology, IEA based on ACT1 (Sce)

Identifier: DOID:13099
Synonyms: cerebrovascular Moyamoya disease; classic Moyamoya disease; Moya Moya disease; Moyamoya syndrome; MYMY; progressive intracranial arterial occlusion
Parent terms: is a carotid artery disease; is a cerebral arterial disease; is a Arterial Occlusive Diseases
